Set: PMC7265345-41598 2020 65638 MOESM5 ESM.xlsx-3 E2F2-Gene E2F2
Species: Homo sapiens
Database: Enrichr library Rummagene transcription factors
Study: PMC7265345
Set type: gene sets mined from supplementary tables of open-access papers
Resource: https://rummagene.com/

Genes (1920):
AAAS AATF ABCF1 ABHD12B ABHD8 ABL1 ABTB1 ABTB3 ACADSB ACAP3 ACBD6 ACD ACLY ACOT4 ACSF2 ACSL4 ACTL6A ACTR1B ACTR5 ACTR8 ACY3 ADAMTS6 ADAMTS7 ADAT3 ADNP
ADNP2 ADRB3 AFTPH AGMAT AHNAK2 AIFM3 AKAP11 AKNAD1 AKTIP ALDH18A1 ALDH1B1 ALDH2 ALG11 ALG6 ALG9 ALKBH2 AMACR AMH AMIGO1 AMIGO3 AMMECR1 AMMECR1L AMOTL2 ANGPTL2 ANK2
ANKLE1 ANKRD13B ANKRD2 ANKRD29 ANKRD34C ANKRD42 ANP32B ANTXR1 ANXA11 ANXA3 ANXA4 ANXA7 AP2M1 AP3M1 AP4S1 APBB2 APEX1 APOBEC3B APOBEC3D APOBEC3F APOBEC3G APOBEC3H ARF3 ARHGAP11A ARHGAP17
ARHGAP20 ARHGAP26 ARHGAP31 ARHGAP33 ARHGEF16 ARID1A ARL1 ARL6 ARL6IP5 ARL6IP6 ARL8B ARPP19 ARRB1 ASB16 ASCL1 ASF1B ASPM ASXL1 ATAD2 ATAD2B ATAD3A ATAD3B ATAD3C ATAD5 ATF7IP
ATF7IP2 ATP1A1 ATP2B1 ATP2C1 ATP4A ATP5MK ATP6AP2 ATP6V0A2 ATP6V0D1 ATP6V1A ATP6V1B1 ATP6V1B2 ATP6V1C1 ATP6V1D ATP6V1E1 ATP6V1H ATPAF1 ATRIP ATXN2L AUH AURKA AURKB AXIN1 B3GNT2 B3GNT4
BANP BARD1 BARHL1 BAZ1A BBS7 BCAN BCAP29 BCL2L11 BCL7A BCO2 BCOR BDNF BEND3 BHLHE41 BIRC5 BLMH BLOC1S2 BLTP3B BMP1 BRCA1 BRCA2 BRD2 BRD3 BRIP1 BRIX1
BRME1 BRPF1 BSCL2 BSPRY BTBD1 BTBD10 BUB1 BUB1B BUB1B-PAK6 BUB3 BUD13 BYSL C1D C1QL1 C1QL3 C2CD3 CA11 CA7 CAB39 CAB39L CABLES2 CACNA1F CACNB4 CAD CADPS2
CALHM1 CALM1 CAMK1 CAMK2A CAMK2G CAMK2N1 CAMKK1 CAMTA2 CAPN5 CAPRIN2 CARHSP1 CASC3 CASK CASP2 CAVIN4 CBLB CBLL1 CBLL2 CBS CBX1 CBX2 CBX5 CBX7 CBX8 CCBE1
CCDC137 CCDC138 CCDC14 CCDC142 CCDC15 CCDC150 CCDC18 CCDC28A CCDC28B CCDC69 CCDC77 CCDC92 CCDC97 CCHCR1 CCL2 CCNA2 CCNB1 CCNB2 CCND1 CCNDBP1 CCNE1 CCNE2 CCNF CCNJ CCNJL
CCNK CCNO CCPG1 CCT3 CCT5 CD101 CD177 CD244 CD47 CD59 CD99L2 CDC20 CDC23 CDC25A CDC25B CDC25C CDC42SE2 CDC45 CDC6 CDC7 CDCA2 CDCA3 CDCA4 CDCA5 CDCA7
CDCA7L CDCA8 CDH24 CDIN1 CDK1 CDK2 CDK4 CDK5RAP2 CDKAL1 CDKN2A CDKN2C CDKN3 CDR2L CDS1 CDT1 CDYL CENPA CENPE CENPF CENPH CENPI CENPK CENPL CENPM CENPN
CENPO CENPP CENPW CEP135 CEP152 CEP192 CEP55 CEP57 CEP72 CEP78 CERT1 CFB CH25H CHAF1A CHAF1B CHCHD10 CHCHD7 CHD4 CHD7 CHEK1 CHEK2 CHERP CHFR CHIC1 CHM
CHMP4B CHMP4BP1 CHN1 CHP2 CHPT1 CHST1 CHTF18 CHURC1 CIDEA CIP2A CISD1 CKAP2 CKAP2L CKMT2 CKS1B CKS2 CLDN15 CLDN16 CLEC4G CLEC9A CLIP4 CLRN3 CLSPN CLTC CLYBL
CMAS CMTM1 CNGB1 CNOT10 CNOT3 CNOT6 CNTFR CNTLN CNTNAP1 CNTROB COG4 COIL COL23A1 COL9A1 COPG2 COPS7A COQ10B CORO1A CORO1C CPAP CPEB1 CPEB2 CPNE2 CPNE8 CPNE9
CPSF1 CPSF3 CPSF6 CPSF7 CPXM1 CR2 CRB1 CREB3L4 CREBL2 CREG2 CRELD1 CRH CRIM1 CRMP1 CRYGN CRYZL1 CSE1L CSNK1E CSPG4 CSRP1 CSTF2 CTCF CTDSP2 CTPS2 CTXN2
CUEDC1 CXCL14 CXXC1 CYB561 CYGB CYLD CYP11A1 CYP1B1 CYP27B1 CYP2C18 CYP46A1 CYP4F11 CYP4F12 CYP4F2 CYRIA DARS2 DAXX DBF4 DBN1 DBP DBR1 DCAF12 DCAF13 DCAF15 DCAF4
DCAF4L1 DCAF4L2 DCAF6 DCAF7 DCHS1 DCLRE1B DCP1A DCPS DCX DDX11 DDX11L8 DDX12P DDX18 DDX31 DDX49 DDX52 DEFB131A DEFB131B DEK DEPDC1 DEPDC1B DFFB DGCR8 DGKE DGKZ
DHFR DHFR2 DHODH DHX15 DHX34 DHX8 DHX9 DIAPH1 DIAPH3 DIPK2A DKC1 DKK3 DLEU7 DLG2 DLG4 DLGAP5 DLL1 DLL3 DMKN DNA2 DNAJA4 DNAJB14 DNAJB5 DNAJC12 DNAJC21
DNAJC27 DNAJC9 DNAL1 DNM1L DNMT1 DNMT3B DOLPP1 DONSON DOT1L DPF2 DPH2 DPM2 DPP3 DPYSL4 DRD5 DSCC1 DSEL DSN1 DSTN DTL DTYMK DUS3L DUSP22 DUSP3 DVL2
DVL3 DYNC2I2 DYNLT3 E2F1 E2F2 E2F3 E2F7 E2F8 EBF3 EBF4 ECT2 EDARADD EDC3 EEFSEC EEPD1 EFNA2 EFNB1 EFR3A EFS EHMT1 EHMT2 EIF1AD EIF2B1 EIF3B EIF4A2
EIF4A3 EIF4E1B EIF4E3 EIF4EBP1 ELAVL1 ELF2 ELMOD1 ELN ELOA EME1 ENDOD1 ENDOU ENTPD3 ENTR1 EPB41 EPB41L1 EPB41L5 EPDR1 EPHA6 EPHB2 EPHB3 EPHX4 EPS15 ERC2 ERCC6L
ERI2 ERLEC1 ESCO2 ESPL1 ETS2 ETV1 EXO1 EXOSC10 EXOSC2 EXOSC9 EZH2 F2R F8 FABP3 FADS2 FADS6 FAH FAIM2 FAM110A FAM110B FAM111A FAM131A FAM174A FAM174B FAM193A
FAM76B FAM78B FAM81A FANCA FANCB FANCC FANCD2 FANCE FANCG FANCI FANCM FBL FBXL12 FBXL17 FBXO3 FBXO40 FBXO43 FBXO44 FBXO46 FBXO5 FBXO9 FBXW8 FEN1 FERMT1 FEV
FEZ2 FGD1 FGF1 FGF22 FGFBP3 FGFR1OP2 FHDC1 FHIP2A FIBIN FIGNL1 FKBP7 FKBP8 FLAD1 FLT3 FNBP1L FNDC8 FOXD3 FOXM1 FOXN2 FOXN4 FPGS FRMPD4 FSIP1 FSTL5 FUBP1
FUS FYRD1 G3BP1 GAB1 GABARAPL1 GABARAPL3 GABPB1 GABRA6 GABRG3 GADD45G GALNT11 GALNTL6 GART GAS2L3 GATAD2A GATAD2B GBX2 GCC2 GCM1 GCNT4 GDA GDE1 GEMIN4 GEMIN5 GEN1
GFER GGH GHITM GINS1 GINS2 GINS3 GINS4 GJC1 GLCCI1 GLE1 GLIPR2 GLIS2 GLP2R GLRX GLS GLS2 GLUL GMEB1 GMNN GMPS GNAI3 GNB4 GNB5 GNG4 GNL2
GNL3L GOLGA1 GOLM2 GOT1 GPC2 GPR143 GPR161 GPR173 GPR52 GPR6 GPSM1 GPSM2 GRB2 GSTM4 GSX1 GTF2IRD1 GTF2IRD2 GTF2IRD2B GTF3C2 GTF3C5 GTSE1 H1-10 H1-5 H2AC4 H2AC8
H2AX H2AZ1 H2AZ2 H2BC13 H2BC5 H3-3A H3-5 H3C13 H3C14 H3C15 HAND2 HAS1 HASPIN HAUS1 HAUS3 HAUS5 HAUS6 HAUS8 HCFC1 HDAC2 HDGF HDHD5 HEATR6 HEBP1 HELLS
HEPH HES6 HIGD1A HIP1 HIPK4 HIRIP3 HJURP HK1 HMG20B HMGB2 HMGB3 HMGN1 HMGN2 HMGXB4 HMMR HNF4A HNRNPA0 HNRNPA1 HNRNPA1L2 HNRNPA1L3 HNRNPA2B1 HNRNPA3 HNRNPAB HNRNPD HNRNPF
HNRNPH1 HNRNPH3 HNRNPK HNRNPL HNRNPM HNRNPR HNRNPU HNRNPUL1 HOXA2 HOXC4 HOXD10 HOXD3 HOXD4 HOXD9 HP1BP3 HPCAL1 HPRT1 HROB HS3ST4 HSBP1L1 HSD11B1 HSD11B2 HTR3A HTR3B HTR7
HUNK ICAM4 IDH2 IDH3A IDS IGF2BP3 IGFBP6 IGFBPL1 IGSF9 IL12RB2 IL1A IL20RB IL34 ILF2 ILF3 IMPDH2 INAVA INCENP ING1 ING3 INHBC INPP4A INPP5F INSM1 INTS15
INTS4 INTS5 INTS7 INTS8 INTS9 IP6K2 IPCEF1 IPO9 IQCJ IQGAP2 IQGAP3 IQSEC2 IRAG2 IRF2BP2 IRX5 ISCU ISG20L2 ISL2 ITFG1 ITM2B ITPR1 ITPRIPL1 ITSN2 JAZF1 JPH1
JPT1 KALRN KANK1 KARS1 KCNAB1 KCNAB2 KCNJ1 KCNMA1 KCNV1 KCTD15 KCTD21 KCTD5 KDM1A KDM2B KDM4A KDM4B KDM4D KDM4E KDM4F KHDC4 KHDRBS1 KHSRP KIAA0513 KIAA1217 KIAA1549
KIAA1958 KIF11 KIF12 KIF14 KIF15 KIF17 KIF18A KIF18B KIF20A KIF20B KIF22 KIF23 KIF24 KIF26A KIF2C KIF4A KIF4B KIFAP3 KIFC1 KL KLF12 KLHDC1 KLHDC9 KLHL13 KLHL2
KLHL23 KLHL25 KLK10 KLK5 KNDC1 KNTC1 KPNA2 KPNB1 KRABD5 KRI1 KRT222 KRT7 KRT81 KRT86 LAMB3 LAPTM4B LARP6 LAS1L LBH LBR LBX1 LCN15 LCORL LDHD LDLRAD3
LGALS8 LGI1 LHX1 LHX4 LHX5 LHX9 LIG1 LIG3 LIMA1 LIMD1 LIN9 LIPC LMBRD1 LMNB1 LMNB2 LOXHD1 LPAR3 LPCAT4 LPO LRCH3 LRFN4 LRP5 LRPAP1 LRRC1 LRRC2
LRRC43 LRRC45 LRRC59 LRRFIP1 LRRN1 LUC7L2 LUZP1 LYAR LYNX1 LYNX1-SLURP2 LYSMD2 MACROH2A1 MAD1L1 MAD2L1 MAD2L2 MAML1 MAML2 MAN1A1 MAP1LC3A MAP2K1 MAP2K4 MAP7 MAP7D2 MAP9 MAPK3
MAPK7 MAPK9 MAPRE1 MAPRE3 MARCHF2 MARCHF9 MARCKS MARCKSL1 MARS2 MAS1 MAST3 MASTL MATN4 MAZ MBD3 MBNL2 MBOAT7 MBTD1 MCFD2 MCM10 MCM2 MCM3 MCM4 MCM5 MCM6
MCM7 MCM8 MCPH1 MCTP1 MCTP2 MDC1 MDFI MDH1 MED1 MED12 MED14 MED17 MED20 MED22 MED24 MED30 MEF2A MEF2C MELK MEN1 MEPE MEX3A MEX3B MEX3D MFAP2
MFAP3L MGST3 MICAL2 MIDN MIIP MINK1 MKI67 MKRN3 MKS1 MLH1 MLXIPL MMP15 MND1 MNX1 MOAP1 MORC2 MORC4 MORF4L1 MOV10L1 MPHOSPH9 MPP1 MPP7 MPPE1 MPZ MPZL1
MRAS MRO MRPL35 MRTFB MSH2 MSH5 MSH6 MSI1 MSL2 MTA2 MTBP MTF2 MTMR10 MTSS1 MUTYH MXD3 MXRA7 MYB MYBL1 MYBL2 MYCN MYH13 MYL2 MYO19 MYT1
N4BP2L1 NAA38 NAA40 NAGPA NAIF1 NAP1L2 NAPB NAPG NASP NCAPD2 NCAPD3 NCAPG NCAPG2 NCAPH NCBP1 NCDN NCEH1 NCOA5 NCOA6 NCOA7 NDC80 NDE1 NDEL1 NDFIP1 NDFIP2
NDOR1 NDUFA5 NECAB1 NECAP1 NEDD1 NEIL3 NEK2 NES NEU4 NEURL1B NEUROD4 NFATC2IP NFATC3 NFIB NFIX NGRN NHLH1 NID1 NIPAL2 NIPAL3 NKAIN1 NKAPD1 NKD1 NKIRAS1 NKIRAS2
NME4 NME5 NOC2L NOL11 NONO NOP14 NOP2 NOP56 NOP58 NOTCH1 NOVA1 NPAS2 NPBWR1 NPTN NR1D1 NR2C2AP NR5A2 NRAP NRAS NRF1 NRIP3 NRM NSD2 NSF NT5DC1
NT5DC2 NUDT1 NUDT14 NUF2 NUP153 NUP155 NUP160 NUP188 NUP205 NUP210 NUP35 NUP62 NUP85 NUP93 NUSAP1 NVL NWD1 NXN OAF OAT OCIAD1 ODC1 ODF2 OGDHL OIP5
OMP ONECUT2 OPN4 OPRL1 OPRM1 OPTN OR10G4 OR10G7 OR10G8 OR10G9 OR2B6 OR2T6 OR6A2 OSBPL1A OSCP1 OSTF1 OXR1 OXSR1 P2RY2 P4HTM PABPC1 PABPC3 PAFAH1B3 PAG1 PAH
PAK1 PAK6 PALB2 PAMR1 PAQR4 PARD6G PARP1 PASK PATL1 PATZ1 PAXIP1 PBK PBRM1 PCBP4 PCDH9 PCDHB10 PCDHB9 PCDHGC4 PCGF2 PCGF5 PCLAF PCNA PDCL PDE1B PDE4A
PDE7A PDE9A PDGFRA PDHX PDIK1L PDK2 PDP1 PDXK PEBP1 PELI3 PERP PEX11B PFAS PFKM PGBD1 PGBD2 PGD PGM2L1 PHACTR4 PHC1 PHC2 PHETA1 PHF11 PHF19 PHF2
PHF21B PHF6 PHF8 PHTF2 PHYHIP PIAS4 PIF1 PIGB PIGW PIK3R2 PIM2 PIMREG PINK1 PINX1 PIP4P2 PIP5K1B PITPNA PJA2 PKMYT1 PKN3 PLA2G5 PLCH1 PLD3 PLEKHG2 PLEKHH3
PLK1 PLK4 PLXNA3 PM20D2 PNKD PNPLA5 POC1A PODXL2 POGK POGLUT2 POLA1 POLA2 POLD1 POLD2 POLD3 POLE POLE2 POLG2 POLH POLQ POLR1B POLR1E POLR2D POLR3D POLR3E
POP1 POU4F2 PPCS PPIP5K1 PPL PPM1A PPM1D PPM1G PPM1J PPP1R10 PPP1R14B PPP1R2 PPP1R2B PPP1R2P1 PPP1R3D PPP1R7 PPP2R3B PPP3CA PPP3CB PPP3R1 PPP4R1 PPP4R4 PRC1 PREPL PRICKLE2
PRIM1 PRIM2 PRKACB PRKAR1A PRKCB PRKCD PRKD1 PRKDC PRMT6 PRNP PROKR2 PRPF3 PRPF38A PRPF4 PRR11 PRR13 PRR14 PRR3 PRRC1 PRRT1 PRRT3 PRSS1 PRSS2 PRSS3 PRSS3P2
PSD4 PSEN2 PSKH1 PSMC3IP PSMD11 PTBP1 PTCD1 PTER PTK2B PTK7 PTPRR PTPRS PTTG1 PTTG2 PTTG3P PUS3 PUS7 PYCR1 PYROXD1 QDPR QRFP QRICH1 QSER1 QSOX2 RAB11FIP1
RAB11FIP2 RAB11FIP5 RAB17 RAB36 RAB37 RAB40A RAB40AL RAB40B RAB4B RAC3 RACGAP1 RAD18 RAD21 RAD51 RAD51AP1 RAD54B RAD54L RAF1 RAI14 RALB RALY RANBP1 RANBP2 RARA RASGRF2
RASSF5 RAVER1 RBBP4 RBBP8 RBKS RBL1 RBM10 RBM12 RBM12B RBM14 RBM14-RBM4 RBM15 RBM15B RBM22 RBM28 RBM4 RBM4B RBMX RBP4 RCAN2 RCC1 RCC2 RCE1 RCOR2 RDH14
RDM1 RECQL4 REEP4 REEP5 RELA REPIN1 RETREG2 REXO4 RFC2 RFC3 RFC4 RFC5 RFK RFWD3 RGL1 RGS14 RGS20 RGS4 RHBDL3 RILP RILPL2 RIN1 RIOK1 RIPOR2 RMI1
RNASEH2A RNF11 RNF122 RNF144A RNF170 RNF212 RNF26 RNF40 RNF6 RNPS1 RO60 RP2 RP9 RPA1 RPIA RPS2 RPS6KA4 RPUSD1 RRM1 RRM2 RRM2B RRP1B RRP9 RSBN1L RSPO3
RTKN2 RTN4 RTN4RL1 RUMY1 RUMY2 RUMY3 RUMY4 RUVBL1 RXFP1 RYR3 S100A13 S100PBP S1PR2 SAAL1 SAC3D1 SACK1D SACM1L SALL3 SAMD1 SAP130 SARM1 SASS6 SBK1 SCARF2 SCG5
SCLT1 SCLY SCML2 SCN1B SCN2B SCOC SCRIB SCRT2 SDC4 SDR16C5 SEC61A1 SEC62 SELE SEMA4A SEMA5B SEMA6C SENP1 SEPHS1 SERINC1 SERINC2 SERINC3 SERPINA10 SERPINI1 SESN1 SET
SETD3 SETD5 SETDB1 SETDB2 SETSIP SF1 SF3A2 SF3A3 SF3B3 SF3B4 SFMBT1 SFPQ SFT2D3 SGPP1 SGTA SGTB SH2B2 SH3BP4 SH3RF2 SHCBP1 SHD SHMT2 SHOC2 SIAH1 SIGIRR
SIGMAR1 SIKE1 SIM2 SINHCAF SIRPA SIRPB1 SIRPG SIRT5 SIX1 SKA1 SKA2 SKA3 SKP1 SKP2 SLC13A2 SLC16A11 SLC18A3 SLC19A1 SLC1A2 SLC22A10 SLC22A25 SLC22A8 SLC22A9 SLC25A10 SLC25A12
SLC25A13 SLC26A4 SLC26A8 SLC2A4 SLC35A4 SLC35B1 SLC38A12 SLC39A12 SLC39A6 SLC39A7 SLC3A1 SLC46A2 SLC4A10 SLC4A1AP SLC67A2 SLC6A5 SLC9A2 SLC9A6 SLCO4C1 SLCO5A1 SLFNL1 SMAD4 SMAD5 SMARCA4 SMARCAD1
SMARCB1 SMARCC1 SMARCD1 SMARCE1 SMC1A SMC2 SMC3 SMC4 SMC6 SMPD4 SMPX SNAI3 SNAPC5 SNCA SNCAIP SNCG SNPH SNRNP200 SNRNP40 SNRPA SNRPN SNURF SNX21 SOD1 SOX11
SOX12 SOX2 SOX4 SOX6 SOX8 SP4 SPAG5 SPC24 SPC25 SPEF1 SPIN4 SPINDOC SPINT2 SPNS1 SPOCK2 SPRYD3 SPSB4 SRBD1 SRGAP1 SRM SRPK1 SRRT SSRP1 SSTR4 SSX2IP
ST6GALNAC6 ST8SIA2 STAR STAT4 STEAP2 STIL STK38 STN1 STOM STOML1 STT3A STX3 STX7 STXBP4 SUCLA2 SULT1A1 SULT1A2 SULT1A3 SULT1A4 SUV39H1 SUV39H2 SUZ12 SYCE1 SYCE2 SYNCRIP
SYNE2 SYNJ1 SYNPO2 SYT10 SYT12 SYTL2 TACC1 TACC3 TACR2 TAF2 TAF4 TAF5 TAF5L TAMALIN TANC1 TARDBP TARS1 TASP1 TBK1 TCEAL1 TCF12 TCF19 TCF3 TCF4 TCF7L1
TDP1 TEDC1 TEDC2 TEF TET1 TET2 TEX10 TEX2 TFAP2A TFAP4 TFDP2 TGS1 THEMIS THOC6 THRB TIA1 TIGD5 TIMELESS TJAP1 TK1 TLCD4 TLE3 TLX1 TM2D3 TM6SF1
TMBIM1 TMEM131L TMEM201 TMEM39B TMEM79 TMEM97 TMPO TMSB15A TNFSF12 TNFSF12-TNFSF13 TNFSF13 TNIP3 TNRC18 TOLLIP TOP2A TOP2B TOP3A TOP3B TOPBP1 TOX3 TP53 TP53INP1 TP73 TPH2 TPRG1L
TPTEP2-CSNK1E TPX2 TRA2B TRAF2 TRAF4 TRAF7 TRAFD1 TRAIP TRIM16 TRIM16L TRIM23 TRIM24 TRIM26 TRIM27 TRIM28 TRIM45 TRIM62 TRIP13 TROAP TRPM2 TRPM3 TSEN54 TSPAN1 TSPAN18 TSPYL1
TSPYL5 TSPYL6 TSTD2 TTC22 TTC28 TTC39A TTF1 TTF2 TTK TUBA4A TUBB TUBG1 TUT1 TUT4 TYMS TYRP1 U2AF1 U2AF2 UBAP2 UBAP2L UBE2B UBE2C UBE2I UBE2K UBE2R2
UBE2S UBE2T UBFD1 UBIAD1 UBTD2 UCK2 UCN3 UGDH UGP2 UHRF1 UIMC1 UMPS UNCX UNK UPP2 UQCRB URB2 USP1 USP13 USP21 USP25 USP28 USP3 USP37 USP42
USP49 USP53 UTP20 VAMP4 VANGL2 VAPB VARS1 VASH2 VAX2 VCAN VDAC1 VEZF1 VIRMA VPS37B VRK1 VTCN1 VTI1B WBP2 WDHD1 WDR18 WDR3 WDR4 WDR46 WDR5 WDR6
WDR62 WDR7 WDR76 WDR77 WEE1 WRAP53 WRN XKR5 XPO5 XRCC2 XRCC3 XRCC5 XRN2 YBX1 YPEL2 YPEL5 YTHDF2 YWHAB YWHAH YWHAZ ZBED4 ZBTB10 ZBTB12 ZBTB17 ZBTB2
ZBTB20 ZBTB26 ZBTB35 ZBTB38 ZBTB39 ZBTB5 ZBTB7A ZBTB8A ZBTB8B ZBTB9 ZC3H18 ZC3H3 ZC3H4 ZC4H2 ZCCHC14 ZEB1 ZFAT ZFP37 ZFP62 ZFTA ZFYVE21 ZFYVE28 ZIK1 ZKSCAN2 ZKSCAN3
ZKSCAN4 ZKSCAN5 ZMYM1 ZMYND12 ZMYND19 ZNF107 ZNF136 ZNF146 ZNF184 ZNF2 ZNF202 ZNF205 ZNF207 ZNF208 ZNF212 ZNF213 ZNF22 ZNF250 ZNF260 ZNF274 ZNF282 ZNF286A ZNF286B ZNF3 ZNF326
ZNF346 ZNF362 ZNF365 ZNF367 ZNF384 ZNF398 ZNF462 ZNF473 ZNF48 ZNF486 ZNF493 ZNF496 ZNF506 ZNF532 ZNF541 ZNF551 ZNF598 ZNF600 ZNF608 ZNF646 ZNF668 ZNF670 ZNF672 ZNF679 ZNF687
ZNF704 ZNF706 ZNF711 ZNF722 ZNF729 ZNF735 ZNF764 ZNF775 ZNF821 ZNF831 ZNF878 ZNF880 ZNF91 ZNF99 ZSCAN21 ZSCAN22 ZSWIM4 ZW10 ZWILCH ZWINT
